Organism: Escherichia coli K-12 MG1655
Source: iModulonDB, dataset precise815
Method: independent component analysis of an RNA expression compendium
Expression variance explained: 0.28%

Member genes:
- ynfT (b4748): Qin prophage; protein YnfT

iModulon: SG_ynfT iModulon
Category: Unknown
